# GO0006936 muscle contraction

Organism: Homo sapiens
Source: miEAA, miRWalk GO mature

microRNAs (68):
hsa-miR-206 hsa-miR-661 hsa-miR-1229-3p hsa-miR-193b-3p hsa-miR-133a-3p hsa-miR-145-5p hsa-miR-23b-3p hsa-miR-320b hsa-miR-34a-5p hsa-miR-19b-3p hsa-miR-27b-3p hsa-miR-15a-5p hsa-let-7b-5p hsa-miR-484 hsa-miR-361-3p hsa-miR-133b hsa-miR-877-5p hsa-miR-21-5p hsa-miR-505-3p hsa-miR-125a-5p hsa-miR-615-3p hsa-miR-1-3p hsa-miR-28-5p hsa-miR-215-5p hsa-miR-92a-3p
hsa-miR-877-3p hsa-miR-760 hsa-miR-192-5p hsa-miR-23a-3p hsa-miR-375-3p hsa-miR-423-3p hsa-miR-24-3p hsa-miR-1910-5p hsa-miR-9-5p hsa-miR-335-5p hsa-miR-196a-5p hsa-miR-98-5p hsa-miR-106b-5p hsa-miR-671-3p hsa-miR-96-5p hsa-miR-186-5p hsa-miR-320a-3p hsa-miR-16-5p hsa-miR-559 hsa-miR-17-3p hsa-miR-940 hsa-miR-92b-3p hsa-miR-331-3p hsa-miR-25-3p hsa-miR-342-3p
hsa-miR-148b-3p hsa-miR-124-3p hsa-miR-155-5p hsa-let-7c-5p hsa-miR-130b-3p hsa-miR-221-3p hsa-miR-137-3p hsa-miR-26a-5p hsa-miR-125b-5p hsa-miR-149-5p hsa-miR-652-3p hsa-miR-7-5p hsa-miR-26b-5p hsa-miR-222-3p hsa-miR-744-5p hsa-miR-130b-5p hsa-miR-122-5p hsa-miR-455-3p
